# HSPE1-MOB4

Organism: Homo sapiens
Source: miEAA, miRTarBase mature

microRNAs (83):
hsa-miR-4731-5p, hsa-miR-2681-5p, hsa-miR-764, hsa-miR-6506-5p, hsa-miR-424-5p, hsa-miR-15b-5p, hsa-miR-4438, hsa-miR-5589-5p, hsa-miR-1185-1-3p, hsa-miR-6790-3p, hsa-miR-6747-3p, hsa-miR-374b-3p, hsa-miR-3662, hsa-miR-3663-5p, hsa-miR-512-3p, hsa-miR-619-5p, hsa-miR-498-5p, hsa-miR-1914-5p, hsa-miR-6848-3p, hsa-miR-6843-3p, hsa-miR-1185-2-3p, hsa-miR-219a-5p, hsa-miR-503-5p, hsa-miR-632, hsa-miR-5587-5p,
hsa-miR-3155a, hsa-miR-497-5p, hsa-miR-5001-3p, hsa-miR-484, hsa-miR-6821-3p, hsa-miR-580-5p, hsa-miR-1233-3p, hsa-miR-640, hsa-miR-2053, hsa-miR-6801-5p, hsa-miR-6504-3p, hsa-miR-346, hsa-miR-101-3p, hsa-miR-5011-5p, hsa-miR-409-3p, hsa-miR-4722-3p, hsa-miR-550b-2-5p, hsa-miR-590-3p, hsa-miR-4279, hsa-miR-5089-5p, hsa-miR-4711-3p, hsa-miR-125a-3p, hsa-miR-3155b, hsa-miR-4524b-5p, hsa-miR-3934-5p,
hsa-miR-6766-3p, hsa-miR-6131, hsa-miR-7151-3p, hsa-miR-4772-5p, hsa-miR-383-5p, hsa-miR-6727-3p, hsa-miR-6769a-3p, hsa-miR-569, hsa-miR-6888-3p, hsa-miR-646, hsa-miR-1247-3p, hsa-miR-4445-5p, hsa-miR-944, hsa-miR-6889-3p, hsa-miR-4524a-5p, hsa-miR-210-5p, hsa-miR-1225-3p, hsa-miR-550a-5p, hsa-miR-6838-5p, hsa-let-7f-2-3p, hsa-miR-15a-5p, hsa-miR-1976, hsa-miR-1271-3p, hsa-miR-378a-5p, hsa-miR-195-5p,
hsa-miR-4782-3p, hsa-miR-550a-3-5p, hsa-miR-4288, hsa-miR-508-3p, hsa-miR-16-5p, hsa-miR-33a-3p, hsa-miR-144-3p, hsa-miR-3120-5p
